GO term: 3-beta-hydroxy-Delta5-steroid dehydrogenase (NAD+) activity
Species: Candida dubliniensis CD36
Database: Gene Ontology annotations
Description: Catalysis of the reaction: a 3-beta-hydroxy-Delta(5)-steroid + NAD+ = a 3-oxo-Delta(5)-steroid + NADH + H+. Also acts on on 3-beta-hydroxypregn-5-en-20-one to form progesterone.
Identifier: GO:0003854
Synonyms: 3-beta-hydroxy-D5-steroid dehydrogenase activity
Parent terms: is a steroid dehydrogenase activity, acting on the CH-OH group of donors, NAD or NADP as acceptor
Aspect: molecular function
Evidence codes: IEA electronic annotation

Genes annotated directly (2):
- CD36_21010 (uncharacterized protein): enables, IEA
- ERG26 (sterol-4-alpha-carboxylate 3-dehydrogenase (decarboxylating)): enables, IEA
